GO term: E-box binding
Species: Homo sapiens
Database: Gene Ontology annotations
Description: Binding to an E-box, a DNA motif with the consensus sequence CANNTG that is found in the promoters of a wide array of genes expressed in neurons, muscle and other tissues.
Identifier: GO:0070888
Synonyms: E-box promoter binding
Parent terms: is a RNA polymerase II cis-regulatory region sequence-specific DNA binding
Aspect: molecular function
Evidence codes: IBA biological aspect of ancestor; IDA direct assay; IEA electronic annotation; IMP mutant phenotype; IPI physical interaction; ISS sequence or structural similarity

Genes annotated directly (33):
- ASCL1 (achaete-scute family bHLH transcription factor 1): enables, IDA PMID:10903890; IDA PMID:11736660; IEA
- ASCL2 (achaete-scute family bHLH transcription factor 2): enables, IDA PMID:14561729; IEA
- ATOH8 (atonal bHLH transcription factor 8): enables, IDA PMID:24236640; IBA
- BHLHE40 (basic helix-loop-helix family member e40): enables, IDA PMID:12397359; IDA PMID:12624110; IDA PMID:14672706; IDA PMID:15193144; 4 more
- BHLHE41 (basic helix-loop-helix family member e41): enables, IDA PMID:14672706; IDA PMID:15193144; ISS; IEA
- BMAL1 (basic helix-loop-helix ARNT like 1): enables, IDA PMID:12738229; IDA PMID:23785138; IEA
- BMAL2 (basic helix-loop-helix ARNT like 2): enables, IDA PMID:12738229; IEA
- CLOCK (clock circadian regulator): enables, IDA PMID:18411297; IDA PMID:23785138; IBA; IEA
- FIGLA (folliculogenesis specific bHLH transcription factor): contributes to, IPI with TCF3 PMID:15044608
- GATA3 (GATA binding protein 3): enables, IDA PMID:20855495
- HAND2 (heart and neural crest derivatives expressed 2): contributes to, ISS | enables, IDA PMID:15486975; IEA
- HES1 (hes family bHLH transcription factor 1): enables, ISS; IBA; IEA
- MAX (MYC associated transcriptional regulator X): enables, IMP PMID:16171389
- MITF (melanocyte inducing transcription factor): enables, IDA PMID:27889061; IEA
- MYC (MYC proto-oncogene, bHLH transcription factor): enables, IDA PMID:18818310; IDA (occurs in trophoblast cell; occurs in cytotrophoblast; part of positive regulation of miRNA transcription) PMID:27791094
- MYF5 (myogenic factor 5): contributes to, ISS
- MYF6 (myogenic factor 6): contributes to, ISS
- NEUROD1 (neuronal differentiation 1): enables, IDA PMID:14752053; IBA; IEA
- NEUROD2 (neuronal differentiation 2): enables, ISS; IBA; IEA
- NEUROG1 (neurogenin 1): enables, IDA PMID:20102160; ISS; IBA; IEA
- NEUROG2 (neurogenin 2): enables, ISS; IBA
- PER1 (period circadian regulator 1): enables, IDA PMID:18411297
- SCX (scleraxis bHLH transcription factor): contributes to, IDA PMID:10775504 | enables, IEA
- SNAI1 (snail family transcriptional repressor 1): enables, IDA (part of DNA-binding transcription repressor activity, RNA polymerase II-specific) PMID:11912130; IEA
- SNAI2 (snail family transcriptional repressor 2): enables, IDA (part of DNA-binding transcription repressor activity, RNA polymerase II-specific) PMID:11912130; IDA (has input KRT8; has input KRT19) PMID:15737616; IDA (has input CDH1; has input ITGA3) PMID:16707493; IEA
- SREBF2 (sterol regulatory element binding transcription factor 2): enables, IDA PMID:15358760
- TAL1 (TAL bHLH transcription factor 1, erythroid differentiation factor): enables, IDA PMID:20855495; IEA
- TCF3 (transcription factor 3): contributes to, IDA PMID:10775504; IPI with FIGLA PMID:15044608; ISS | enables, IDA PMID:10652346; IDA PMID:7933101
- TCF4 (transcription factor 4): enables, ISS; IEA; ISS PMID:8978694
- TFAP4 (transcription factor AP-4): enables, IDA PMID:11171123; IDA PMID:12663744; IDA PMID:18818310; IDA PMID:19505873; 2 more
- TWIST1 (twist family bHLH transcription factor 1): enables, IDA PMID:17332325; IDA PMID:20804746; IEA
- USF1 (upstream transcription factor 1): enables, IDA PMID:8576131; ISS; IEA
- USF2 (upstream transcription factor 2, c-fos interacting): enables, IDA PMID:8576131; ISS; ISS (part of glucose mediated signaling pathway; part of positive regulation of transcription by RNA polymerase II); IEA

Genes annotated directly: enables, ISS (4):
AHR PPARG PRMT5 SCRT2

Genes annotated directly: enables, ISS; IEA (6):
CIART, MYOD1, MYOG, TCF15, TCF21, ZEB1

Genes annotated directly: enables, IEA (6):
- HIF1A (hypoxia inducible factor 1 subunit alpha)
- NR1D1 (nuclear receptor subfamily 1 group D member 1)
- CRY1 (cryptochrome circadian regulator 1)
- PTF1A (pancreas associated transcription factor 1a)
- MYBBP1A (MYB binding protein 1a)
- HDAC1 (histone deacetylase 1)

Genes annotated directly: enables, IBA (11):
ATOH1, ATOH7, BHLHA15, BHLHE22, BHLHE23, NEUROD4, NEUROD6, NEUROG3, OLIG1, OLIG2, OLIG3

Complexes and other annotated entities (3):
- CLOCK-BMAL2 transcription complex: enables, IPI PMID:12738229
- MYC-MAX transcriptional activator complex: enables, IPI PMID:12553908
- CLOCK-BMAL1 transcription complex: enables, IPI PMID:12738229
